incomplete, unequal mitotic sister chromatid segregation
Schizosaccharomyces pombe, PomBase single-locus phenotype annotations

A cellular process phenotype in which mitotic sister chromatid segregation stops before completing separation of chromosomes; some, but not all, DNA may be moved towards the ends of an elongated mitotic spindle. Chromosomes do not segregate into two equal masses.

Identifier: FYPO:0001271
Synonyms: incomplete, unequal mitotic chromosome segregation; incomplete, unequal mitotic sister chromatid segregation during vegetative growth
Parent terms: is a unequal mitotic sister chromatid segregation; is a incomplete mitotic sister chromatid segregation
Child terms with annotated genes: incomplete, unequal mitotic sister chromatid segregation, with smeared DNA (4); mitotic spindle elongation with incomplete, unequal mitotic sister chromatid segregation and unseparated DNA (3)

Genes whose perturbation gives this phenotype (4):
- chp1 (heterochromatin (HP1) family chromodomain protein Chp1): chp1delta (deletion, microscopy) PMID:11069763
- cid12 (poly(A) polymerase Cid12): csp10-439 (unknown, Not assayed or wild type, microscopy) PMID:11069763
- sos7 (protein sos7): sos7-+6 (amino_acid_insertion, Not assayed or wild type, microscopy) PMID:22711988; sos7-delta7 (partial_amino_acid_deletion, Not assayed or wild type, microscopy) PMID:22711988
- spc7 (outer kinetochore KNL network protein, KNL-1 family member, blinkin, Spc7): spc7-C (unknown, Overexpression, microscopy) PMID:15371542

Further genes annotated to more specific terms (5):
cbf11, mal2, alp21, cut3, cbp1
